molybdenum cofactor sulfurtransferase activity
Canis lupus familiaris, Gene Ontology annotations

Catalysis of the reaction: AH2 + L-cysteine + Mo-molybdopterin = A + H2O + L-alanine + thio-Mo-molybdopterin.

Identifier: GO:0008265
Synonyms: Mo-molybdopterin cofactor sulfurase activity; Mo-molybdopterin cofactor sulphurase activity; molybdopterin cofactor sulfurase activity; molybdopterin synthase sulfurylase activity
Parent terms: is a sulfurtransferase activity
Aspect: molecular function
Evidence codes: IBA biological aspect of ancestor; IEA electronic annotation

Genes annotated directly (1):
- MOCOS (molybdenum cofactor sulfurase): enables, IEA; IBA
